intermediate stratum of THyB-P
Mus musculus, Enrichr library Allen Brain Atlas

Set type: genes expressed above or below the brain average in a brain structure
Resource: http://www.brain-map.org/

Up-regulated or higher (301):
Crebzf, Crip3, Lztfl1, Hhat, Impa2, Gpr174, Mpo, Panx3, Muc13, Cmklr2, Grm1, Usp16, Noto, Clnk, Cspp1, Rpl12, Slc6a6, Ar, Slc5a2, Zg16, Tut1, Calr3, Ccl24, Bsx, Gemin4,
Tmem53, Pard6g, Abcc9, Kdm4b, AW554918, Katna1, Aarsd1, Smtn, Gpr156, Plaat1, Galnt13, Slc18a2, Slamf1, Slc5a11, Nup210, Foxb1, Recql5, Postn, Rnf135, Arhgap6, E2f3, Ppm1m, Matn1, Exoc6, Col19a1,
Rnase9, S100a6, Mep1a, Nhlh2, Gnas, Cartpt, Ccnb1, Birc5, Ccn4, Kera, Dpysl5, Ssr4, Calcrl, Spaca7, Shq1, Sytl4, Krt14, Actl7b, Lox, Slit2, Gpx7, Gabrq, Miox, Surf4, Nlrx1,
Rab23, Eno4, Psmg2, Rras2, Nfil3, Mthfd2l, Egf, Utf1, Cst11, Il24, Hoxb6, LOC102723899, Rnf139, C6ORF211, Cln3, Ryr3, Pold2, Masp2, C2, Cpa5, C2ORF57, Tac1, Alppl2, Fgf4, Slc16a10,
Ccne2, Cdc42ep5, Reg3g, Col6a2, Myoz1, Trim28, Msrb2, Dock7, Rbm6, Dnajc16, Sncaip, CYP4F22, Kif18a, Enkur, Sla2, Cul7, C2ORF68, Mogat2, Cnga2, Hes7, Yju2, Dusp19, Bag2, Wfdc1, Grap2,
Cdk20, Sell, Synpo2l, Usp21, Rnf38, D2hgdh, Wdr55, Il1rapl1, Nlrc4, Meox1, Pla1a, Dnase2a, C14ORF39, Slc31a1, Lars2, Thsd1, Smc5, Aqp7, P3h1, Dram1, Mapk1ip1l, C1ORF85, Pcsk1n, Accs, Tmprss11d,
Emp3, Ido1, Ctxn2, Znrd2, Acoxl, Cd180, Cenpo, Itln1, Sema4a, Hoxd10, Mmp15, ZNF658, Hyal1, Cacng1, Il6ra, Adi1, C3ORF14, Cyp26a1, Pgm1, Tnfsf8, F8, Tm9sf4, Ikzf1, Rcan1, Prss50,
Socs4, Zfp346, Ipo9, Ngfr, Afm, Mtx2, Fscn2, Kif18b, Mob3a, Aldh2, Tmem204, Dmwd, Rbm11, Adcyap1, Plac1, Aatf, Mybpc2, Zfp82, Asb4, Rnf128, Chrdl1, Lrch1, Scg2, Chrm5, Serping1,
Lmbr1l, Ghrhr, Fam178b, Retn, Rnf40, Vpreb3, C2ORF49, Rfwd3, Adm, Sgcz, Shisa2, ZNF267, Pdilt, Calcr, Mccc1, Gpr22, Dnhd1, Ccl28, Tex22, Myl12b, Obi1, Slc17a2, Slc5a12, Txnrd2, Rnf170,
Tgfbr1, Tmem97, Sox11, ZNF362, Mctp1, Naga, Arpc1b, Baiap2l1, Hadh, F3, Rps6kb2, Tmem209, Canx, Spag11b, Clcc1, Ripk1, Degs2, Eml6, Rpl37, Cpn1, Cd86, Taf4b, Dgkb, Mmp11, Parvg,
Nkpd1, Gucy2c, Ears2, Nupr1, Hook3, Nipsnap3a, Atf3, C10ORF128, Capn9, Wif1, Pitx2, Myh7, Abca6, Stmn4, Aimp2, Rassf6, Nup155, Il20rb, Mafk, Siglecl1, Cnn1, Grin2d, Foxa1, Edem1, Gpr35,
Mpzl2, Agbl2, Abca13, Gpx3, Magel2, Tbrg4, Dennd4b, Anks6, DUSP13, Tdrd7, Hdc, Chst7, Ddx3y, Maob, Tigd3, Tmem168, Gzmk, Smpd2, Ucp1, Cldn7, Fbxo8, Fah, Smtnl2, Fcer1g, Hrh4,
Gabrp

Down-regulated or lower (300):
Abcc10, Acad11, Acsm5, Actr8, Adamts16, Adck2, Anapc11, Angptl6, Ankmy1, Ankrd7, Por, Arid5b, Arl13a, Asprv1, Atad3a, Atp2b2, Atp6v1e2, Atpaf1, Bckdhb, Bicd1, C17ORF99, C18ORF8, C1ORF131, C1ORF158, C2ORF43,
C2ORF70, C6ORF163, C7ORF43, Ccdc87, Ccdc88a, Ccdc92, Ccne1, Cct5, CCT8L2, Cdan1, Cdk8, Cenpc1, Chrng, Cip2a, Ckmt2, Clcnka, Cldn17, Cldn18, Clpp, Cndp2, Cnksr1, Cplx1, Crebbp, Cxcr3, Dcun1d3,
Ddhd2, Ddx28, Ddx46, Dhx37, Diaph1, Dmxl1, Dnaaf10, Dpp7, Dusp23, Ehd1, Eid2, Emp2, Enpp6, Etv1, Evi5, Extl2, Ezh2, Fabp2, Fam135a, Fam149a, Fam185a, Fam98b, Fancd2, Fbrsl1, Fem1c,
Fgd1, Fgfr2, Fhip2b, Flvcr2, Foxi2, Gadd45a, Gak, Galr3, Gde1, Gemin8, Glmn, Gna12, Golga1, Gopc, Gpatch1, Gpbp1l1, Gpr135, Gstk1, Haao, Hagh, Hfe, Higd2a, HLA-A, Hnrnpr, Hoxd3,
Hpgds, Hs3st3a1, Hspb3, Hspbap1, Hspd1, Hspe1, Hydin, Ibtk, Ier5l, Ift122, Igfbp2, Il13, Il1rapl2, Il4ra, Immt, Ing1, Ints5, Ipo8, Irak3, Itga5, Jak2, Jph1, Kcna1, Kcnj12, Kcnk6,
Kctd18, Rbp2, KIAA1279, Klf13, Klhdc1, Klhl30, Krt12, Letm1, Lgals2, Lgi1, Lin52, Lin7b, Llgl1, Lmtk2, Lrrn4, Lrrc59, Ltb, Ly75, Lysmd1, Mettl1, Mob4, Mrpl17, Mrpl21, Mrpl3, Mrpl53,
Mrps26, Msh3, Myo3a, Naa30, Naa40, Nat10, Naxd, Nckipsd, Ndufb11, Ndufb6, Neb, Nek9, Neo1, Net1, Neu1, Nfkbid, Ngrn, Nit1, Nmnat1, Nmrk2, Nol9, Nploc4, Npm2, Npm3, Nptx1,
Nsmce3, Nt5m, Nudt19, Nup188, Nup62, Nup85, Ogdhl, Opa1, Ormdl2, Ostm1, Park7, Pccb, Pcdhb6, Pdcd2, Pdcd5, Pdhb, Pds5a, Pdss2, Peds1, Pgp, Phip, Phospho1, Pigb, Pkp2, Pms2,
Pnpla5, Pofut1, Polg2, Polr1e, Pon2, Pou1f1, Ppil3, Ppm1l, Ppp1r37, Ppp2r5e, Ppp4r4, Prkag1, Prss46, Psmd6, Psme2, Ptprm, Pus3, Rab11fip2, Rad51c, Ralgps1, Rapgef1, Rassf3, Reg3a, Retreg3, Rhot2,
Rimkla, Ripor1, Rnaseh2b, Rnf133, Rnf157, Rsl1d1, Rtp1, Sack1a, Sanbr, Saxo6, Sbsn, Sgcb, Slc22a5, Slc25a16, Slc25a47, Slc39a4, Slc7a4, Smarcal1, Spa17, Sparcl1, Spry3, Srgap2, Srm, St6galnac2, Stam,
Star, Stim2, Rp2, Sys1, Taf4, Tatdn1, Tbc1d30, Tbc1d5, Tent4a, Them4, Timm44, Tmem102, Tmem170, Tmem41a, Togaram1, Tppp2, Tprg1l, Trappc1, Trappc3, Trim35, Trim65, Triobp, Trpa1, Trpv2, Ttll4,
Tyw1, Ubxn4, Ucn, Upk1a, Usp31, Usp44, Usp47, Vamp5, Virma, Vps8, Vwa3b, Vwc2l, Wdr64, Wdr7, Wdr89, Yipf2, Ykt6, Yrdc, Zbtb6, Zfp329, Zfp385b, Zfp668, ZNF688, ZNF707, Znhit2
